Gene list: extraorganismal space
Species: Homo sapiens
Database: Harmonizome dataset COMPARTMENTS Text-mining Protein Localization Evidence Scores
Description: The environmental space outside of an organism; this may be a host organism in the case of parasitic and symbiotic organisms. (Gene Ontology, GO_0043245)
Set type: cellular component
Association: protein-cellular component associations from automated text-mining of biomedical literature
Measurement: association by text-mining

Genes (232):
NSF, PRF1, STX4, ERVW-1, STX1A, VAPA, SNAP23, NAPA, PLA2G1B, SYT1, STX3, STXBP1, STX6, CD4, YKT6, VAMP2, VAMP3, ADSL, STX5, VAMP5, VAMP1, CCR5, CHM, STXBP3, C9,
HAS1, RTP1, STX2, STX16, GDI2, NRXN1, GNLY, ADGRL2, GYPC, RAB3A, ABCB6, PLA2G2A, RTCA, STX1B, LIPJ, USO1, VTI1B, RAB1A, SYT3, UFC1, EXOC7, ST8SIA2, GABARAPL2, NECTIN2, RAB1B,
SNAP29, LBP, VAMP8, TRAPPC9, TRAPPC6A, GOSR1, LTA4H, DXO, UBA5, GZMB, SEC13, C7, BET1, CDSN, ANTXR2, DNAH3, TNFRSF14, CD46, SEC24B, GOSR2, CAMP, TMF1, CPVL, UNC13B, C1orf167,
STXBP4, MICAL2, RAB3D, BPI, RAB25, STX10, NECTIN1, CPLX1, MREG, DOC2B, VAMP4, DEFA1B, CTSA, GZMA, DEFA1, ADGRL3, AASS, VCPIP1, NDUFAB1, DNAH8, IFI35, ARL8B, MUC3A, STX8, MSRA,
COG6, AFG2A, APLF, USE1, UFM1, IDI1, ARHGDIA, MMP17, INS, FASLG, PTPN21, GJC3, TRAPPC2, SPTLC1, ABI1, ST6GAL2, NLE1, IL2, PLLP, KIF1C, PIGY, FAM20C, OTP, VPS53, ANXA2,
RAB2A, PLEK, ARSL, SSX2IP, RAB5A, INA, NAPG, VPS52, C2, S100A10, VPS8, CD7, BDH2, YME1L1, FURIN, EEA1, CFHR1, SPTLC2, EPHA5, COCH, LTF, EFNB2, ITGAM, ARSD, CAVIN2,
SLC51A, STX11, PLA2G10, PTBP2, SNX4, FNDC3A, MBOAT2, VPS45, SNX6, GDI1, SPA17, HSH2D, CD55, STAM2, ERAS, CLCN6, PITPNA, VPS54, DENND2B, RAP2B, TXN, DHCR7, SAR1A, ARF3, ALB,
MMP16, SH3GL1, NKX6-2, INF2, CD59, ANP32A, STX18, STX17, CYB5A, CYP4V2, ETV3, CARD9, NDUFA5, NID2, SDHAF2, PEMT, RPS7, AKR1A1, AASDHPPT, SCAI, HCFC1, THOP1, CAMKK2, LDHAL6A, SERPINB8,
SLC16A4, TMBIM6, SUMF2, GYPA, FDXR, HAND1, SLC16A3, EPHX2, FDFT1, WARS1, SDHC, EPHX1, SDHD, TBX1, PHB2, MEFV, LDHB, CFH, SELENOS, BST2, CD209, SRI, PTBP1, LDHA, MUC2,
SEBOX, SPG7, PC, IFNB1, MARS1, EDNRA, PRDX5
